Gene set: External auditory canal aplasia/hypoplasia ORPHA:141074
Species: Homo sapiens
Database: Enrichr library Orphanet Augmented 2021
Set type: genes associated with a disease
Resource: http://www.orphadata.org/

Genes (101):
- HCFC2 (host cell factor C2)
- IQSEC1 (IQ motif and Sec7 domain ArfGEF 1)
- NCOA6 (nuclear receptor coactivator 6)
- KLF9 (KLF transcription factor 9)
- PPP1R3E (protein phosphatase 1 regulatory subunit 3E)
- ATG2B (autophagy related 2B)
- KAT2B (lysine acetyltransferase 2B)
- ZZEF1 (zinc finger ZZ-type and EF-hand domain containing 1)
- TTC3 (tetratricopeptide repeat domain 3)
- RBL2 (RB transcriptional corepressor like 2)
- PI4KA (phosphatidylinositol 4-kinase alpha)
- MEF2D (myocyte enhancer factor 2D)
- CAMTA2 (calmodulin binding transcription activator 2)
- MBNL1 (muscleblind like splicing regulator 1)
- RAI1 (retinoic acid induced 1)
- THRA (thyroid hormone receptor alpha)
- MLLT6 (MLLT6, PHD finger containing)
- KLHDC1 (kelch domain containing 1)
- MEGF9 (multiple EGF like domains 9)
- PRKCE (protein kinase C epsilon)
- FBXL17 (F-box and leucine rich repeat protein 17)
- HECA (HECA ribonucleoprotein granule regulator)
- PAG1 (phosphoprotein membrane anchor with glycosphingolipid microdomains 1)
- MYCBP2 (MYC binding protein 2)
- ZHX3 (zinc fingers and homeoboxes 3)
- KLF13 (KLF transcription factor 13)
- TNRC18 (trinucleotide repeat containing 18)
- HIVEP3 (HIVEP zinc finger 3)
- CHD3 (chromodomain helicase DNA binding protein 3)
- MAN2A2 (mannosidase alpha class 2A member 2)
- SUN2 (Sad1 and UNC84 domain containing 2)
- VAMP2 (vesicle associated membrane protein 2)
- SYNE3 (spectrin repeat containing nuclear envelope family member 3)
- TSHZ1 (teashirt zinc finger homeobox 1)
- DNAH1 (dynein axonemal heavy chain 1)
- PLCL1 (phospholipase C like 1 (inactive))
- ZNF25 (zinc finger protein 25)
- LYST (lysosomal trafficking regulator)
- ARID5B (AT-rich interaction domain 5B)
- PIK3R1 (phosphoinositide-3-kinase regulatory subunit 1)
- ADD1 (adducin 1)
- MARF1 (meiosis regulator and mRNA stability factor 1)
- TERF2IP (TERF2 interacting protein)
- NFIC (nuclear factor I C)
- PPP1R9B (protein phosphatase 1 regulatory subunit 9B)
- C6orf89 (chromosome 6 open reading frame 89)
- PURA (purine rich element binding protein A)
- AGPAT3 (1-acylglycerol-3-phosphate O-acyltransferase 3)
- SYNJ1 (synaptojanin 1)
- TOM1L2 (target of myb1 like 2 membrane trafficking protein)
- CCDC92 (coiled-coil domain containing 92)
- LNPEP (leucyl and cystinyl aminopeptidase)
- IGIP (IgA inducing protein)
- AGAP2 (ArfGAP with GTPase domain, ankyrin repeat and PH domain 2)
- FCHSD2 (FCH and double SH3 domains 2)
- SAP30L (SAP30 like)
- GPRASP1 (G protein-coupled receptor associated sorting protein 1)
- ZNF862 (zinc finger protein 862)
- PHF2 (PHD finger protein 2)
- KAT6A (lysine acetyltransferase 6A)
- NFIX (nuclear factor I X)
- C2CD2L (C2CD2 like)
- CELF6 (CUGBP Elav-like family member 6)
- PRDM2 (PR/SET domain 2)
- CALCOCO1 (calcium binding and coiled-coil domain 1)
- WDTC1 (WD and tetratricopeptide repeats 1)
- MAN2B2 (mannosidase alpha class 2B member 2)
- SNRK (SNF related kinase)
- LIX1L (limb and CNS expressed 1 like)
- HGSNAT (heparan-alpha-glucosaminide N-acetyltransferase)
- FAM168A (family with sequence similarity 168 member A)
- CYP4V2 (cytochrome P450 family 4 subfamily V member 2)
- ANKH (ANKH inorganic pyrophosphate transport regulator)
- STIM1 (stromal interaction molecule 1)
- ZEB1 (zinc finger E-box binding homeobox 1)
- TMOD2 (tropomodulin 2)
- TACC1 (transforming acidic coiled-coil containing protein 1)
- TMX4 (thioredoxin related transmembrane protein 4)
- SMARCA2 (SWI/SNF related BAF chromatin remodeling complex subunit ATPase 2)
- PNPLA7 (patatin like domain 7, lysophospholipase)
- GATAD2B (GATA zinc finger domain containing 2B)
- ATOSA (atos homolog A)
- GOLGA8N (golgin A8 family member N)
- SYNE1 (spectrin repeat containing nuclear envelope protein 1)
- ZBTB7A (zinc finger and BTB domain containing 7A)
- MIDEAS (mitotic deacetylase associated SANT domain protein)
- PTGR3 (prostaglandin reductase 3)
- CRTC3 (CREB regulated transcription coactivator 3)
- ACSS1 (acyl-CoA synthetase short chain family member 1)
- BICRAL (BICRA like chromatin remodeling complex associated protein)
- SNX29 (sorting nexin 29)
- ATXN1 (ataxin 1)
- ZBTB4 (zinc finger and BTB domain containing 4)
- SARM1 (sterile alpha and TIR motif containing 1)
- FBXO32 (F-box protein 32)
- TTLL11 (tubulin tyrosine ligase like 11)
- SNED1 (sushi, nidogen and EGF like domains 1)
- IRF2BP2 (interferon regulatory factor 2 binding protein 2)
- SMAP2 (small ArfGAP2)
- R3HDM2 (R3H domain containing 2)
- MECP2 (methyl-CpG binding protein 2)
